Hepatoblastoma_cell_line
Homo sapiens, Enrichr library Jensen TISSUES

Set type: genes or proteins expressed in a tissue or cell type
Resource: http://tissues.jensenlab.org/

Genes (9):
ABCD3, AFP, IRS4, MIR7-3HG, PKMYT1, SELENOI, SPINK13, SPINK7, ZNF124
